Organism: Xenopus tropicalis
Source: Alliance of Genome Resources disease annotations
Evidence codes: IEA electronic annotation

Associated genes (3):
- fga (fibrinogen alpha chain): implicated via orthology, IEA based on FGA (Hsa)
- fgb (fibrinogen beta chain): implicated via orthology, IEA based on FGB (Hsa)
- fgg (fibrinogen gamma chain): implicated via orthology, IEA based on FGG (Hsa), Fgg (Mmu)

Disease: congenital afibrinogenemia
A blood coagulation disease that is characterized by an impaired blood clotting resulting from a lack deficiency of a the fibrinogen protein (coagulation factor I).
Identifier: DOID:2236
Synonyms: afibrinogenemia; AFIBRINOGENEMIA, CONGENITAL; afibrinogenemias; Congenital Afibrinogenaemia; Congenital Afibrinogenaemias; Congenital Afibrinogenemias
Parent terms: is a autosomal recessive disease; is a physical disorder; is a hemorrhagic disease; is a Inherited Blood Coagulation Disease; is a Coagulation Protein Disorders
